hsa-miR-548g
Homo sapiens, Harmonizome dataset TargetScan Predicted Conserved microRNA Targets

microRNA 548g. microRNAs (miRNAs) are short (20-24 nt) non-coding RNAs that are involved in post-transcriptional regulation of gene expression in multicellular organisms by affecting both the stability and translation of mRNAs. miRNAs are transcribed by RNA polymerase II as part of capped and polyadenylated primary transcripts (pri-miRNAs) that can be either protein-coding or non-coding. The primary transcript is cleaved by the Drosha ribonuclease III enzyme to produce an approximately 70-nt stem-loop precursor miRNA (pre-miRNA), which is further cleaved by the cytoplasmic Dicer ribonuclease to generate the mature miRNA and antisense miRNA star (miRNA*) products. The mature miRNA is incorporated into a RNA-induced silencing complex (RISC), which recognizes target mRNAs through imperfect base pairing with the miRNA and most commonly results in translational inhibition or destabilization of the target mRNA. The RefSeq represents the predicted microRNA stem-loop. [provided by RefSeq, Sep 2009] (NCBI Entrez Gene Database, 100313938)

Link: http://www.targetscan.org/cgi-bin/targetscan/vert_70/targetscan.cgi?mirg=hsa-miR-548g
Set type: microRNA
Association: target gene-microRNA associations predicted using conserved miRNA seed sequences
Measurement: association by computational motif search

Genes (513):
BRWD1, BNIP3L, RAB14, ZBTB18, SNAI1, GPATCH1, FGD1, ERRFI1, DUSP9, SOCS6, BLOC1S6, ZFC3H1, MAT2A, SON, LRRC4C, SMIM12, INHBB, TOX4, KCTD5, EXT1, BRINP3, SAR1B, KCNG3, PDE5A, DIMT1,
PCMT1, DCC, SVIL, ZDHHC20, PI4K2B, SLC4A4, DUSP14, CAPRIN1, SOX15, JAKMIP3, SEC62, EEF1AKMT2, ZNF382, TOX, PRRG4, RYK, PTPRD, KCNMA1, ZZZ3, ARHGAP32, CELF4, TTC39A, PPID, IREB2, ZFYVE21,
RHOB, GRIN3B, PPM1D, DGKB, ANK3, MYLK, TRAM2, CALB1, WDR26, NAB1, SOX9, SSBP3, MANEA, GNPDA2, USP10, ACTN1, CCNA2, ANKRD44, TSEN15, RGS17, DNMT3A, TCF20, MAPRE1, PTPN9, CNN3,
FBXO11, YWHAE, TMEM170B, SMTNL2, UGGT1, CSMD3, LMO3, CECR2, ESX1, RAB9B, SETBP1, FERMT2, PKNOX1, GJC1, HSPE1-MOB4, PLS1, CSTF3, SZRD1, MOB4, MVB12B, TAB3, PNRC1, DPP10, WAPL, JPH1,
TAF5, STIM2, FLRT2, ENY2, PCDH7, SRSF1, COTL1, CPSF2, TOB2, COG3, WWC3, PEG3, TSHZ3, JMJD1C, VASH2, KMT2D, TRA2B, EMC8, NIPBL, SDR16C5, OSBPL9, RBMS3, CNPPD1, PIK3R3, EFNA5,
RASSF4, FAM199X, STAG2, HNRNPH1, ARAP2, SAMD4A, EHMT1, RUNX1, ZNF280C, GPC4, SF3B3, TOP2B, SYNE1, FOXF2, ANKRD11, ST8SIA4, CTNNB1, HMGN2, AGGF1, GMFB, TBC1D2B, IFT81, ADIPOR2, ZRANB1, KANSL1,
HACD3, UBE2Q1, TGFBR3, DNMT3B, PDE7A, TMEM121, NSD2, COPS7B, COL12A1, RAB11FIP4, IFRD1, ARMC8, ANKIB1, TIMP3, FBXW7, ZMYND19, HERC1, BAZ2A, ZNF148, PAIP2, VANGL2, TLE4, SRSF11, ACTC1, PELI1,
UBE2L3, ANKRD12, RIT1, FOS, ITGA6, AZIN1, PNPT1, CPNE8, RPS6KA3, DHX9, BRWD3, CACNA1C, RIC3, TENT2, NSUN5, SOS2, UBE2N, LYRM7, CTBP1, APAF1, GRIK3, POGZ, MAP4, MFHAS1, FAT1,
FOXJ3, CDYL, PPP2R5E, PCBP4, BCL11A, CRK, ZYG11B, WDR1, NHS, H3-3B, PPARA, JMY, LATS1, OSGIN2, PPFIA2, LCOR, PPP3CA, PREX1, TAFA5, RBMS1, TBC1D12, CLDN12, NIPA2, NFYB, CPEB1,
SH2B3, GPBP1, STRN, ETV5, FRS3, ZFHX3, NEGR1, MYCL, RECK, ARNT, SOX2, APPL1, MON2, BICRAL, CDC42BPA, ATRNL1, CELSR2, PEX13, MYT1L, CDK8, ACER3, IPPK, CACNA1I, ZFP36L1, CDK13,
EHF, AHSA2P, SPSB1, SBNO1, CELF2, PPP3R1, WDR33, KLHL27, VAX1, ASAP1, GABPB1, DMTF1, RBPMS2, AFF3, SYVN1, CREBZF, ARID2, UXS1, SPEN, NEXMIF, CELF1, EIF4E, EPN2, FBXW11, VEZF1,
HNRNPA2B1, CSNK1D, BAZ1B, RORB, UNC5C, GNA13, ZNF704, TCERG1, STOX2, LLGL2, STK4, PCBP1, HERC4, LHX2, PTBP1, GRIK2, MIA2, DNM1L, GRM7, KDM5C, ALX4, CHD6, BIRC6, PAIP1, SLC39A6,
ZNF521, DHX15, ASB4, NAA16, EMSY, SFTA3, RYBP, CACNB2, SLCO3A1, SPIN1, UBE2B, NEUROD2, MYEF2, PIK3R1, SLC29A2, UBE2R2, KDM7A, FBXL17, NCOA1, ZFR, CRMP1, SLC30A5, CCDC140, SPTSSA, PPP1CB,
BCORL1, CBLL1, VMA21, RAB10, RANBP9, DDX46, FKTN, NR2F2, ATP13A3, MBD2, AMMECR1, DNAJC6, MED13, GLCE, PACS2, CNTN4, ATP8B2, TNRC18, SUN1, ZFHX4, SOS1, PCBP2, SERBP1, MRPS25, JPH3,
RABGEF1, TPBG, DENND1B, LSM12, UQCC1, FSCN3, ING4, PCYT1B, WDTC1, AGFG1, MYO5A, MED26, SMIM21, CLTC, LAMP2, FBXL20, ETV1, POU2F1, GOSR1, AMER1, ARL3, ATP7B, NAA15, NRK, TSC1,
PTPRT, PHACTR2, DYRK1A, SH3KBP1, FBXO21, KLHL28, DIP2C, HNRNPA3, ACSL5, IKZF2, ARK2C, KCTD16, PSMB2, RIMS1, CSRNP3, METTL8, CCDC22, ATRX, CRISPLD2, TMEM123, BACH2, KMT2C, DCLK1, MTA2, FAM120C,
ZFX, CYTH3, SLC2A12, KCNN3, NETO1, ONECUT2, FANCF, BACH1, SMAD5, CHST15, DESI1, SKI, CACNA1D, LCORL, YPEL2, GSE1, VHL, RIC8B, SMG1, TRIM33, GRIA2, SOX21, TAOK1, SRSF3, SBK1,
DLGAP2, PHACTR4, MBD6, CLOCK, TGFB2, INO80D, FGFR1, CORO2A, TMEM33, ZNF518A, ETS2, ABI2, NFAT5, TRAF5, GPAM, PHOX2B, MTPN, CDS2, CCND2, SIK2, KMT2A, PTCH1, GMEB2, NFIB, CNBP,
MAF, ZDHHC23, CASK, RNMT, SAMTOR, PURB, PAPOLG, LNPK, RAB2A, HIC2, SPPL3, LPP, MOSMO, RBFOX2, CXADR, KLF12, ADAMTS5, MIER3, CPEB3, KCTD12, FOXP2, ZIC1, PPP1R9A, KDM5A, RBM27,
SLC6A1, AAK1, SLC23A2, BCL11B, AKAP13, USP31, RIMKLB, GATC, ARHGAP5, USP46, KCNAB2, FNIP1, SHC3, SESTD1, TP53INP1, MID1, FUT9, MAP3K2, PMEPA1, LYRM2, LPGAT1, GID4, CAMK2D, LDLRAD4, KPNA4,
WNT5A, CLIC5, CREB5, CUX1, ORC4, PAQR5, COL19A1, ZNF516, BBX, ENAH, ARL4C, QKI, RC3H1
